Organism: Homo sapiens
Source: ChEA3 tissue library, breast
Content: genes co-expressed with the factor in samples of this tissue

Co-expressed genes (300):
OR1L8, AZIN2, LRRC14, MYBBP1A, RP11-85L21.5, RP11-357G3.1, RFKP1, GEMIN2P1, TRMT112P7, POU5F1P2, DUX4L12, EEF1DP8, TBC1D3P6, DNAJC19P2, IPPKP1, RP11-359P18.8, ASCL5, OR9G9, RP11-64C12.9, H2ACP1, RP11-31H15.2, PIK3R5, VGLL2, ABT1P1, CEACAMP3,
OR13C6P, CSTP1, AP000350.7, SLC47A1P1, AC092568.1, OR6C3, RP11-368M16.5, RP11-260A9.1, RP11-453D16.1, RPS12P27, ZFYVE9P2, COX11P1, AHCYP4, GS1-388B5.5, SPATA3, OR2W5, RP11-793H13.10, SRIP1, ITGB7, RP11-5P18.11, RP5-1025A1.2, RP11-34H11.3, SNX18P27, THAP7, UBA52P5,
CDK2AP2P2, KRTAP23-1, NPFF, RP11-468E2.6, CCKAR, AP000457.2, OR7G1, RP11-314A15.2, IGHVII-30-1, CRIPTOP7, RP11-332G1.1, FMO8P, BUB1B-PAK6, TNP1, RP11-261B23.1, MARK2P14, OR1M4P, CTD-2509G16.1, IGLV3-30, OR10G3, UBQLN4P1, HAND1, MTND1P26, MTCO2P24, SPHKAP,
GGN, SAPCD2P2, IGLCOR22-2, IGHVII-31-1, PAWRP1, RP11-59K5.1, RP5-879K22.1, H2AZP1, RSPO3, TMEM247, RP11-218C23.1, CHCHD2P8, PRLHR, RP4-657M3.2, TREHP1, MAF, TRBVB, RP11-812E19.5, EEF1GP7, OR5M12P, SALL4P5, OR2S1P, GS1-388B5.4, AC006499.3, RP11-438F14.10,
RP11-876N24.1, KLHL18, RP11-123G9.1, RPS2P28, RP11-326L9.2, RP11-73M18.11, PCDHA2, CDRT15P1, WI2-2334D6.1, GJD3, CIMAP2, OR2G6, SPMIP10, RP1-31B8.1, Z84721.4, RP11-340I6.4, RP11-379K17.2, HCRTR1, OR2G2, PDX1, ENTR1P2, RP11-467D10.2, REG3A, KLHL22, RP11-764I5.1,
IFNWP2, HTR6, DND1P1, FRMD1, NIPA2P5, MTCO1P51, SMARCD1, KLK1, ZSWIM8, DAZAP2P1, PEX16, CAPNS1P1, AC104389.32, MYH7, GLULP6, SPATA31D2P, RP11-670N15.2, RP11-74M13.6, ANKRD54P1, CCR9, RPL7P43, ANHX, CH17-248H7.3, SLC22A2, RP11-677O4.4,
RP11-467H10.1, CROCCP1, ATP6V1G1P3, DUX4, OR2W4P, LL0XNC01-116E7.1, SLC6A21P, RP11-613F7.1, OR8J3, ITLN2, CTF1, HIRAP1, MAST4, RPL7AP65, TUBA3GP, ZDHHC19, DRC2, CAP1P2, RHBDL3, RP11-259G18.1, GUCY2F, SLC35G4, AC018641.7, RBM17P2, BTG1P1,
MTND4P1, ADAMTS14, HMGN2P35, RP11-3M1.3, LUC7L, CTBP2P6, IQCF5, VDAC2P3, RP11-368M16.9, CHRNA6, NPM1P2, BCRP4, NIFKP9, RP1-28C20.1, MUL1, OGFOD2, RP3-407E4.4, SLC45A1, CCL3P1, RP5-1119A7.11, POM121L14P, SAPCD2P4, ZNF513, RP11-93I21.2, SYNE3,
RP11-958J22.2, RP5-1121H13.1, PCDHA8, AC004069.1, RP11-1277A3.2, NUP210P2, RP11-367O10.1, ELFN1, CHCHD2P4, C5orf52, LL0XNC01-221F2.2, AC005014.5, OR4G1P, MTCO2P33, SNRPCP11, RP1-172N19.4, PRDM12, RP11-123N4.4, RPL35AP19, TNIP2, THAP4, GPR79P, RP11-22N12.2, SGCZ, NAGPA,
STX1B, RP1-137F1.3, TCEA1P3, FAM90A20, RP11-471N19.1, FAM182B, NMRK2, TOB2, PCDHA12, KMT5C, CENPUP1, CARD9, RP5-837I24.1, KCNIP3, SLC35E1P1, RP11-85D18.1, THRAP3P1, RP11-536C10.12, RP11-12A20.7, SMAD7, IFT70A, GRID2, RP11-385N17.3, PGAM1P2, IRAG1,
LA16C-60G3.7, PRKAG3, TMEM202, KATNBL1P1, LCE1E, PCDHA9, PMPCAP1, LPAR2, CTD-2192J16.20, LL0YNC03-29C1.1, RP11-146E23.2, CLEC4M, CD1B, TRIM15, IGLV3-32, KLHDC8A, RP11-96J15.1, ANKRD30BP3, TMCO5B, AC027612.4, CH507-236L23.2, CH507-338C24.2, CLCN1, RP11-536C10.11, MTND2P4,
RP11-613H2.1, ARID1A, AP001258.5, DUSP2, AGAP10P, GRIN3A, OR5C1, CFAP410, GORAB, RP11-1E11.2, NKX1-2, RP11-211A18.2, OTOP1, RP11-294C11.5, AC092646.1, RP11-449I17.9, MYNN, RP11-30M20.1, FHIP1A, YJU2, PDCD1, PRLH, OR10J5, PTH, SMO

Transcription factor: SCMH1 (Scm polycomb group protein homolog 1)
